cataract 38
Rattus norvegicus, Alliance of Genome Resources disease annotations

A cataract that has material basis in homozygous mutation in the AGK gene on chromosome 7q34.

Identifier: DOID:0110245
Synonyms: AGK-related disorder; AGK-related disorders; CATARACT, AUTOSOMAL RECESSIVE CONGENITAL 5; CATC5; CTRCT38
Parent terms: is a autosomal recessive disease; is a cataract
Evidence codes: IEA electronic annotation

Associated genes (1):
- Agk (acylglycerol kinase): implicated via orthology, IEA based on AGK (Hsa)
